# Lsm1-7-Pat1 complex

Organism: Rattus norvegicus
Source: Gene Ontology annotations
Aspect: cellular component
Evidence codes: IBA biological aspect of ancestor

A conserved, heteroheptameric, cytoplasmic protein complex composed of Lsm1, Lsm2, Lsm3, Lsm4, Lsm5, Lsm6, Lsm7, and Pat1, or orthologs thereof, that shows a strong binding preference for oligoadenylated RNAs over polyadenylated RNAs. May bind further associated proteins. Facilitates the deadenylation-dependent decapping of mRNA in the P-body thereby regulating mRNA decay and subsequent degradation by the 5' to 3' pathway.

Genes annotated directly (3):
- Lsm3 (LSM3 homolog, U6 small nuclear RNA and mRNA degradation associated): part of, IBA
- Lsm5l1 (LSM5 homolog, U6 small nuclear RNA and mRNA degradation associated like 1): part of, IBA
- Lsm7 (LSM7 homolog, U6 small nuclear RNA and mRNA degradation associated): part of, IBA

Identifier: GO:1990726
Parent terms: is a Sm-like protein family complex
